Organism: Mus musculus
Source: MSigDB 2026.2.Mm, GO biological process

Members (32):
Nrxn1, Prox1, Irx6, Ndp, Psen1, Atp2b2, Ccdc134, Bbs10, Nav2, Prdm1, Pax6, Rho, Cfh, Vsx2, Cbln1, Kndc1, Ulk1, Irx5, Cabp4, Ikzf1, Grid2, Nfix, Vsx1, Cntnap2, Igsf3,
Gnat2, Zhx2, Naglu, Ophn1, Casz1, Bhlhe22, Wnt7a

Gene set: GOBP_GLUTAMATERGIC_NEURON_DIFFERENTIATION
glutamatergic neuron differentiation
Exact source: GO:1905962
